scaffold protein binding
Homo sapiens, Harmonizome dataset GO Molecular Function Annotations 2015

Interacting selectively and non-covalently with a scaffold protein. Scaffold proteins are crucial regulators of many key signaling pathways. Although not strictly defined in function, they are known to interact and/or bind with multiple members of a signaling pathway, tethering them into complexes. (Gene Ontology, GO_0097110)

Link: http://amigo.geneontology.org/amigo/term/GO:0097110
Set type: molecular function

Genes (38):
- PANX1 (pannexin 1)
- PHF6 (PHD finger protein 6)
- KCNH2 (potassium voltage-gated channel subfamily H member 2)
- TREM2 (triggering receptor expressed on myeloid cells 2)
- SCN5A (sodium voltage-gated channel alpha subunit 5)
- KRT18 (keratin 18)
- SHANK1 (SH3 and multiple ankyrin repeat domains 1)
- TREM1 (triggering receptor expressed on myeloid cells 1)
- KRT15 (keratin 15)
- DSP (desmoplakin)
- KRT5 (keratin 5)
- ATP2B4 (ATPase plasma membrane Ca2+ transporting 4)
- P2RX7 (purinergic receptor P2X 7)
- P2RY1 (purinergic receptor P2Y1)
- DLG4 (discs large MAGUK scaffold protein 4)
- NOS1 (nitric oxide synthase 1)
- BIRC8 (baculoviral IAP repeat containing 8)
- KCNA5 (potassium voltage-gated channel subfamily A member 5)
- CACNA1G (calcium voltage-gated channel subunit alpha1 G)
- GRID2 (glutamate ionotropic receptor delta type subunit 2)
- CASP5 (caspase 5)
- SHANK3 (SH3 and multiple ankyrin repeat domains 3)
- HOMER1 (homer scaffold protein 1)
- CASP8 (caspase 8)
- PDE4D (phosphodiesterase 4D)
- SRC (SRC proto-oncogene, non-receptor tyrosine kinase)
- KCNQ1 (potassium voltage-gated channel subfamily Q member 1)
- PARK7 (Parkinsonism associated deglycase)
- MAP2K2 (mitogen-activated protein kinase kinase 2)
- KRT8 (keratin 8)
- CHUK (component of inhibitor of nuclear factor kappa B kinase complex)
- LRP4 (LDL receptor related protein 4)
- MDM2 (MDM2 proto-oncogene)
- MAP3K7 (mitogen-activated protein kinase kinase kinase 7)
- GJA1 (gap junction protein alpha 1)
- VIM (vimentin)
- CACNA1H (calcium voltage-gated channel subunit alpha1 H)
- IKBKB (inhibitor of nuclear factor kappa B kinase subunit beta)
